optic atrophy
Xenopus laevis, Alliance of Genome Resources disease annotations

An optic nerve disease that is characterized the death of the retinal ganglion cell axons that comprise the optic nerve.

Identifier: DOID:5723
Synonyms: atrophy of optic disc
Parent terms: is a optic nerve disease; is a Atrophy
Child terms with annotated genes: deafness-dystonia-optic neuronopathy syndrome (1); infantile cerebellar-retinal degeneration (2); spastic ataxia (12); Warburg micro syndrome (7); mitochondrial DNA depletion syndrome 16B (2); Halperin-Birk syndrome (1); episodic mitochondrial myopathy with optic atrophy and reversible leukoencephalopathy (2); PEHO syndrome (3); X-linked mental retardation Gustavson type (2); childhood-onset dystonia with optic atrophy and basal ganglia abnormalities (2); 3-methylglutaconic aciduria type 3 (2); Behr syndrome (2); Hereditary Optic Atrophies (44)
Evidence codes: IEA electronic annotation

Associated genes (22):
- opa1.L (optic atrophy 1 (autosomal dominant) L homeolog): implicated via orthology, IEA based on OPA1 (Hsa)
- mecr.L (mitochondrial trans-2-enoyl-CoA reductase L homeolog): implicated via orthology, IEA based on MECR (Hsa)
- opa1.S (optic atrophy 1 (autosomal dominant) S homeolog): implicated via orthology, IEA based on OPA1 (Hsa)
- mief1.L (mitochondrial elongation factor 1 L homeolog): implicated via orthology, IEA based on MIEF1 (Hsa)
- borcs8.S (BLOC-1 related complex subunit 8 S homeolog): implicated via orthology, IEA based on BORCS8 (Hsa)
- ssbp1.L (single-stranded DNA binding protein 1, mitochondrial L homeolog): implicated via orthology, IEA based on SSBP1 (Hsa)
- cask.S (calcium/calmodulin-dependent serine protein kinase (MAGUK family) S homeolog): implicated via orthology, IEA based on CASK (Hsa)
- cask.L (calcium/calmodulin-dependent serine protein kinase (MAGUK family) L homeolog): implicated via orthology, IEA based on CASK (Hsa)
- snf8.S (SNF8, ESCRT-II complex subunit S homeolog): implicated via orthology, IEA based on SNF8 (Hsa)
- slc44a1.L (solute carrier family 44 (choline transporter), member 1 L homeolog): implicated via orthology, IEA based on SLC44A1 (Hsa)
- snf8.L (SNF8, ESCRT-II complex subunit L homeolog): implicated via orthology, IEA based on SNF8 (Hsa)
- wfs1.L (Wolfram syndrome 1 (wolframin) L homeolog): implicated via orthology, IEA based on WFS1 (Hsa)
- slc44a1.S (solute carrier family 44 (choline transporter), member 1 S homeolog): implicated via orthology, IEA based on SLC44A1 (Hsa)
- sdha.S (succinate dehydrogenase complex subunit A, flavoprotein (Fp) S homeolog): implicated via orthology, IEA based on SDHA (Hsa)
- mcat.L (malonyl-CoA-acyl carrier protein transacylase L homeolog): implicated via orthology, IEA based on MCAT (Hsa)
- mief1.S (mitochondrial elongation factor 1 S homeolog): implicated via orthology, IEA based on MIEF1 (Hsa)
- mcat.S (malonyl-CoA-acyl carrier protein transacylase S homeolog): implicated via orthology, IEA based on MCAT (Hsa)
- mecr.S (mitochondrial trans-2-enoyl-CoA reductase S homeolog): implicated via orthology, IEA based on MECR (Hsa)
- sdha.L (succinate dehydrogenase complex subunit A, flavoprotein (Fp) L homeolog): implicated via orthology, IEA based on SDHA (Hsa)
- tbce.L (tubulin folding cofactor E L homeolog): implicated via orthology, IEA based on TBCE (Hsa)
- wfs1.S (Wolfram syndrome 1 (wolframin) S homeolog): implicated via orthology, IEA based on WFS1 (Hsa)
- ssbp1.S (single-stranded DNA binding protein 1, mitochondrial S homeolog): implicated via orthology, IEA based on SSBP1 (Hsa)

Further genes annotated to more specific terms (69):
yme1l1.S polg2.S znhit3.L sod2.L rtn4ip1.L rpgrip1.S fdxr.S rab18.L igf1.S rbmx.L nr2f1.L aco2.S itf54.L antxr1.S chp1.L antxr1.L mars2.L nkx6-2.L tmem126a.L rab3gap1.L polg2.L vamp1.S cep290.L dnm1l.S tp53.L
rab3gap2.L sod2.S rpgrip1.L cisd2.S sacs.L nphp4.2.L apoa4.L nphp1.L chp1.S afg3l2.L coq4.L prickle3.S aco2.L sec31a.L yme1l1.L mtpap.L apoa4.S tp53.S tbc1d20.S nr2f1.S iqcb1.L dnm1l.L iqcb1p.S parl.L rab18.S
opa3.S prickle3.L rab3gap1.S timm8a.L prps1.L fdx2.S rbmx.S fdxr.L fdx2.L cisd2.L vamp1.L nkx6-2.S ephx1.L tbc1d20.L ephx1.S opa3.L kif1c.S igf1.L itf54.S
